Organism: Mus musculus
Source: Alliance of Genome Resources disease annotations
Evidence codes: IEA electronic annotation; TAS traceable author statement

Associated genes (2):
- Ceacam16 (CEA cell adhesion molecule 16): implicated, TAS (Ceacam16<tm1Wzm>) PMID:22544735
- Myh14 (myosin, heavy polypeptide 14): implicated via orthology, IEA based on MYH14 (Hsa)

Disease: autosomal dominant nonsyndromic deafness 4A
An autosomal dominant nonsyndromic deafness that is characterized by postlingual onset with flat or gently sloping hearing audioprofiles and has material basis in mutation in the MYH14 gene on chromosome 19q13.33.
Identifier: DOID:0110573
Synonyms: autosomal dominant deafness 4A; AUTOSOMAL DOMINANT NONSYNDROMIC HEARING LOSS 4A; DFNA4A
Parent terms: is a autosomal dominant nonsyndromic deafness
